Organism: Homo sapiens
Source: ChEA3 tissue library, fibroblast
Content: genes co-expressed with the factor in samples of this tissue

Co-expressed genes (300):
CCL22, CYP17A1, SEC14L4, NPHS1, CR1, WNT9B, IL10, ANKRD45, SCN3B, LRG1, CFAP97D1, GPR12, TMC8, SNX29P2, C6orf141, SLC13A5, HOATZ, RP11-52B19.10, SLC9B1, RP11-805L22.2, NLRP11, PRMT8, KIR3DX1, AC063976.7, AC156455.2,
RP11-58E21.1, GNG7, SULT2A1, FUT6, CCDC88B, KCNH6, NR5A2, LILRA6, PCDHB11, C5AR1, ZBTB8B, TBX6, CFAP418, GP2, CEACAM22P, NCCRP1, CTCFL, STKLD1, IKZF3, LDHBP1, HYAL4, VAV1, ZIK1P1, CYP2B7P, TBC1D27P,
LILRB1, RP11-362F19.2, TCF23, CFAP221, EPHA10, MTCO3P21, SENP7, ZNF169, SLC47A1, PTPN7, AL353898.1, PINLYP, NR1I3, SDR42E1, IYD, RP11-231P20.2, RPL31P2, CFAP299, YWHAQP5, PSPN, ATP6V0D2, GPR132, AC016712.1, FCRL2, TAS2R4,
ITGAL, AGXT, EXOC3L2, PRSS40A, NLRP12, A2ML1, MAB21L3, CTD-2547L16.3, TMEM105, ARHGDIG, SLC50A1, C2orf81, AIRE, SKP1P1, MDS2, ATP1A4, GGT6, PIAS1, RP11-486A14.1, CTTN, SNRPFP1, SIGLEC8, RSPH10B, SLC26A8, STAC2,
UPK1B, PYGM, RP1L1, CHP1, ANKRD30BP2, DMBT1L1, RSPH10B2, SIDT1, MEFV, TNFRSF9, MYO1F, PLA2G2D, CAGE1, ECT2L, FAM9C, RP11-515E23.1, LYL1, ZNF665, SPATA1, IL23R, ACER1, MPIG6B, NYAP2, RP11-597G23.1, OTUD6A,
DGKB, CNBD2, SLC52A3, EEF1GP1, SLC22A11, FBXW10, VWA5B1, HAMP, AC144530.1, RPS24P8, ZNF662, DAPL1, SLC7A9, CYP1A2, RP11-551L14.4, RP11-339B9.1, MILR1, DMC1, CRTAM, TTYH1, RP3-393P12.1, OR7E43P, PHYHD1, CYP8B1, PLEKHD1,
CD300LG, OR7E39P, DNAAF1, FN3K, TOR1AIP2, BNIPL, SFTPB, RP11-9D8.1, RP11-307A17.2, RP5-1068B5.1, CAPZA1, SMPD3, TNFSF14, ZDHHC8BP, FUT1, CSNK1A1, RP11-583F2.1, SLC14A2, ARHGAP42P5, RP11-346D6.4, RP11-44F14.1, GRAMD2A, ZNF321P, AC110926.4, C1orf210,
DIRAS2, RP11-941H19.2, WDR97, RSPH3, RP11-624J6.2, RP11-244F12.1, PFKFB1, SLC36A2, DPYSL2, STMND1, MZB1, PDE6A, CYP4F8, FRMPD3, CCDC27, SLC30A2, KCNC2, DRC8, ESR2, APOC1P1, CLEC4M, PRRG4, RP1-283E3.4, NIM1K, TMPRSS11BNL,
CLEC4C, CFAP107, RP11-74M13.4, MANSC1, PRR19, TRIM58, ZNF19, RP11-235E17.2, MKRN9P, WDR93, RP11-1348G14.1, PTCHD1, IFT22, TRA2A, CLEC7A, NEIL1, ENAM, CTB-134H23.3, SLC7A13, LPO, AL365202.1, PRXL2C, RP11-791G16.2, IFITM2, TRPM8,
MED31, N4BP2L2, TMEM191C, NUDT19, MAGEB10, RP11-531F16.3, SLIRP-OT1, ZNF396, WBP2NL, ETF1P2, SLFN12L, BCAS1, GYG2P1, RPL21P135, RP5-1000K24.2, RAP2B, ISLR2, OPRM1, FAM227A, FBXO24, ZNF345, BICC1, RPL12P10, TRPV3, ZNF713,
LSM12, RPS6KL1, ZNF154, SLC25A34, SPN, SOX7, FBXO43, C12orf60, G6PC2, ACSM2A, LY9, CTC-281F24.3, TERB1, SFMBT1, C6orf62, CRIPTO3, SH2D6, BICDL1, PPIL3, TASL, KLC3, CIROZ, AL354828.2, JAK3, SLC36A3,
PLA2G4E, NOS2P3, RNF125, RASSF6, GFI1B, LRMDA, XKR5, LINC03042, SPCS2P4, PSMD10P2, TRPM6, SEC14L3, C6orf163, MAP4K1, SPACA6, ZNF2, HSP90AA6P, ARL11, RP13-383K5.4, ARHGAP15, CDKL5, TBL1XR1, PDCD7, IGHVII-30-43, PPP5D1P

Transcription factor: ZNF366 (zinc finger protein 366)
